GO term: L-serine ammonia-lyase activity
Species: Macaca mulatta
Database: Gene Ontology annotations
Description: Catalysis of the reaction: L-serine = pyruvate + NH4+.
Identifier: GO:0003941
Synonyms: L-serine deaminase activity; L-serine hydro-lyase (deaminating) activity
Parent terms: is a ammonia-lyase activity
Aspect: molecular function
Evidence codes: IBA biological aspect of ancestor; IEA electronic annotation

Genes annotated directly (3):
- SDS (serine dehydratase): enables, IEA; IBA
- SDSL (serine dehydratase like): enables, IEA; IBA
- SRR (serine racemase): enables, IEA; IBA
